GO term: positive regulation of miRNA metabolic process
Species: Rattus norvegicus
Database: Gene Ontology annotations
Description: Any process that activates or increases the frequency, rate or extent of miRNA metabolic process.
Identifier: GO:2000630
Synonyms: positive regulation of microRNA metabolic process
Parent terms: is a positive regulation of RNA metabolic process; is a regulation of miRNA metabolic process
Regulates: positively regulates miRNA metabolic process
Child terms with annotated genes: positive regulation of miRNA transcription (58); positive regulation of miRNA catabolic process (5)
Aspect: biological process
Evidence codes: ISO sequence orthology

Genes annotated directly (4):
- Dicer1 (dicer 1 ribonuclease III): acts upstream of or within, ISO
- Hras (HRas proto-oncogene, GTPase): involved in, ISO
- Nfkb1 (nuclear factor kappa B subunit 1): involved in, ISO
- Rela (RELA proto-oncogene, NF-kB subunit): involved in, ISO

Further genes annotated to more specific terms (62):
- Pnpt1 (polyribonucleotide nucleotidyltransferase 1)
- Tead1 (TEA domain transcription factor 1)
- Mrtfb (myocardin related transcription factor B)
- Agt (angiotensinogen)
- Myc (MYC proto-oncogene, bHLH transcription factor)
- Notch3 (notch receptor 3)
- Gata2 (GATA binding protein 2)
- Ptger3 (prostaglandin E receptor 3)
- Tgfbr1 (transforming growth factor, beta receptor 1)
- Hif1a (hypoxia inducible factor 1 subunit alpha)
- Atoh8 (atonal bHLH transcription factor 8)
- Foxo3 (forkhead box O3)
- Srebf2 (sterol regulatory element binding transcription factor 2)
- Egfr (epidermal growth factor receptor)
- Pparg (peroxisome proliferator-activated receptor gamma)
- Jun (Jun proto-oncogene, AP-1 transcription factor subunit)
- Smad4 (SMAD family member 4)
- Smad6 (SMAD family member 6)
- Tert (telomerase reverse transcriptase)
- Ets1 (ETS proto-oncogene 1, transcription factor)
- Gnl3 (G protein nucleolar 3)
- Spi1 (Spi-1 proto-oncogene)
- Nr1h2 (nuclear receptor subfamily 1, group H, member 2)
- Smarca4 (SWI/SNF related BAF chromatin remodeling complex subunit ATPase 4)
- Il6 (interleukin 6)
- Ctcf (CCCTC-binding factor)
- Fos (Fos proto-oncogene, AP-1 transcription factor subunit)
- Myocd (myocardin)
- Zswim8 (zinc finger, SWIM-type containing 8)
- Myb (MYB proto-oncogene, transcription factor)
- Wt1 (WT1 transcription factor)
- Nr2f1 (nuclear receptor subfamily 2, group F, member 1)
- Pvt1 (Pvt1 oncogene)
- Pax6 (paired box 6)
- Nr3c1 (nuclear receptor subfamily 3, group C, member 1)
- Lin28b (lin-28 RNA binding posttranscriptional regulator B)
- Mrtfa (myocardin related transcription factor A)
- Srf (serum response factor)
- Pdgfb (platelet derived growth factor subunit B)
- Gata4 (GATA binding protein 4)
- Apln (apelin)
- Smad1 (SMAD family member 1)
- Klf4 (KLF transcription factor 4)
- Ar (androgen receptor)
- Bmp2 (bone morphogenetic protein 2)
- Smad3 (SMAD family member 3)
- Ngfr (nerve growth factor receptor)
- Zc3h12a (zinc finger CCCH type containing 12A)
- Bmpr1a (bone morphogenetic protein receptor type 1A)
- Tp53 (tumor protein p53)
- Bmp4 (bone morphogenetic protein 4)
- Il10 (interleukin 10)
- Tnf (tumor necrosis factor)
- Gata3 (GATA binding protein 3)
- Fosl1 (FOS like 1, AP-1 transcription factor subunit)
- Tgfb2 (transforming growth factor, beta 2)
- Srebf1 (sterol regulatory element binding transcription factor 1)
- Tgfb1 (transforming growth factor, beta 1)
- Stat3 (signal transducer and activator of transcription 3)
- Prl (prolactin)
- Notch2 (notch receptor 2)
- Egr1 (early growth response 1)
